Gene list: Cluster 9 PBMC sort
Species: Homo sapiens
Database: Enrichr library Enrichr Users Contributed Lists 2020
Set type: gene lists contributed by users
Resource: https://maayanlab.cloud/Enrichr

Genes (41):
ARHGAP6 ATP9A BMP6 CLDN5 CLEC1B CMTM5 EGLN3 ENKUR ESAM GATA1 GFI1B GMPR GNAZ GP1BA GP6 GP9 GRAP2 HEMGN HGD ITGA2B LGALSL LY6G6F MMRN1 MPIG6B NAT8
PARD3 PCSK6 PDLIM1 PDZK1IP1 PEAR1 PTCRA RAB27B SERPINE2 SMIM5 SYTL4 TAL1 TBXA2R TMEM40 TREML1 TUBA8 TUBB1
